GO term: GDP-L-fucose salvage
Species: Caenorhabditis elegans
Database: Gene Ontology annotations
Description: The formation of GDP-L-fucose from L-fucose, without de novo synthesis. L-fucose is phosphorylated by fucokinase and then converted by fucose-1-phosphate guanylyltransferase (EC:2.7.7.30).
Identifier: GO:0042352
Synonyms: GDP-L-fucose biosynthesis, salvage pathway; GDP-L-fucose biosynthetic process, salvage pathway
Parent terms: is a GDP-L-fucose biosynthetic process; is a metabolic compound salvage
Aspect: biological process
Evidence codes: IBA biological aspect of ancestor

Genes annotated directly (2):
- K03H1.13 (GDP-fucose pyrophosphorylase domain-containing protein): involved in, IBA
- C26D10.4 (GHMP kinase N-terminal domain-containing protein): involved in, IBA
